Organism: Homo sapiens
Source: Enrichr library BioPlex 2017
Set type: proteins that physically interact with the named protein or belong to its complex
Resource: http://bioplex.hms.harvard.edu/

Genes (11):
- HMG20B (high mobility group 20B)
- ARRDC1 (arrestin domain containing 1)
- CTBP1 (C-terminal binding protein 1)
- SNAI1 (snail family transcriptional repressor 1)
- DOK4 (docking protein 4)
- LLGL2 (LLGL scribble cell polarity complex component 2)
- HDAC1 (histone deacetylase 1)
- HMG20A (high mobility group 20A)
- DCAF12L2 (DDB1 and CUL4 associated factor 12 like 2)
- ZSCAN5A (zinc finger and SCAN domain containing 5A)
- ECE2 (endothelin converting enzyme 2)

Set: RCOR1
